# extracellular matrix assembly (GO:0085029)

Organism: Rattus norvegicus
Source: miEAA, GO Annotations indirect mature

microRNAs (1):
- rno-miR-101a-3p
